GO term: transcription pausing by RNA polymerase II
Species: Homo sapiens
Database: Gene Ontology annotations
Description: A transcription halt following transcription initiation but prior to elongation, during which RNA polymerase II pauses approximately 20-60 nucleotides downstream of the transcriptional start site before proceeding into productive elongation. Transcription pausing starts following phosphorylation of the C-terminal domain (CTD) of RNA polymerase II subunit POLR2A at Ser-5 and stops following phosphorylation of POLR2A by the P-TEFb complex.
Identifier: GO:0160239
Synonyms: promoter proximal pausing by RNA polymerase II
Parent terms: is a RNA biosynthetic process; part of transcription by RNA polymerase II
Aspect: biological process
Evidence codes: IDA direct assay

Genes annotated directly (6):
- NELFA (negative elongation factor complex member A): involved in, IDA PMID:10199401
- NELFB (negative elongation factor complex member B): involved in, IDA PMID:10199401
- NELFCD (negative elongation factor complex member C/D): involved in, IDA PMID:10199401
- NELFE (negative elongation factor complex member E): involved in, IDA PMID:10199401; IDA PMID:14701750; IDA PMID:27256882
- SUPT4H1 (SPT4 homolog, DSIF elongation factor subunit): involved in, IDA PMID:9450929
- SUPT5H (SPT5 homolog, DSIF elongation factor subunit): involved in, IDA PMID:9450929
